PMC8630011-41420 2021 761 MOESM3 ESM.xlsx-up Genes In shSFTA1P-2-gene
Homo sapiens, Enrichr library Rummagene signatures

Study: PMC8630011
Set type: gene sets mined from supplementary tables of open-access papers
Resource: https://rummagene.com/

Labelled up (1263):
ARHGAP27, KAT5, FANK1, ANGPTL4, SYNGAP1, TXNRD1, TMEM164, PKHD1, PHEX, OSBPL5, TRIM71, NISCH, CTSA, PTPRZ1, PPIC, IFI27L1, ZFAT, RHEBL1, TSPAN4, AMDHD2, LGALS3BP, PER3, MMP28, ICAM1, SSBP3,
M6PR, RBM4B, SPHK1, RMDN2, PLPP2, TMEM38B, ATP6V0D1, ULBP3, FTL, DNAJB2, KLF4, ARHGAP42, LFNG, KDM3A, BORCS7, RIGI, NR1D1, FRK, TPGS1, FRMD8P1, MT-ND3, RNASEL, CYP1A1, HSPA1A, VAT1,
ERCC6, PCDHGA8, ITGA11, CBX7, HID1, ATG9A, JUNB, UBXN6, FBXL13, GLB1, MTSS2, G6PD, F8A3, WWP2, ABCD2, CXCL10, NXPH1, SGSH, CIRSR, ADHFE1, CCDC141, PGAP3, GBP2, LRRC37B, VWF,
RASGRP3, PARP11, MBTD1, XDH, ZFAND2B, FLCN, EPHX4, USP20, RABGGTA, PCDHGA10, MARF1, RAP1GAP, POLR2J2, ZNF467, GPM6A, PCDHGA5, TSBP1, THEM6, ITGB4, REXO1, TNK2, IFI44, DCAF11, NTSR1, DDX60,
GTF2IRD2B, TBC1D22A, RHBDF2, CEMIP2, RRAS, ACOT8, NPR1, TMEM266, ISG15, LRRC27, NANOS1, PCDHGB2, MROH6, KMT2C, ANKEF1, AP2A1, TXK, INAFM1, APOBEC3D, CCL5, DNM1, NUDT14, ENDOV, RNASEK, TNRC6B,
PDE2A, PARP10, IFI44L, VPS37C, OSBPL7, BSDC1, ARHGEF3, EPHX2, MGAT4B, PGAP6, DACT1, LAMA4, KDM6B, ADAMTS13, TRIM56, HEMK2, ZNF780B, ZNF235, ZNF641, MN1, PCDHGC3, ARMC5, IFITM3, COL16A1, HOMER3,
KDM4C, IFIT1, CLIP1, CPE, RAB3D, CXCL11, PDIK1L, FBXL15, TEAD2, ARMC12, TG, DNAJB4, IFNB1, CCN5, CA11, CREBRF, YIPF3, GOLGA3, USP18, FBLN2, MEGF6, TSPAN10, BIN1, RTP4, CEBPD,
DUSP28, CELSR1, SLC5A12, FRMD8, RING1, SPOCK2, MIB2, HAGHL, KLHL32, S1PR2, POU2F2, HOMEZ, DGKI, UNC5C, CLIP2, MDM2, RNF145, NLRC5, SORL1, FAM222B, XKR8, MMP11, C1RL, WBP1L, OAS3,
KLC1, OAS1, IFIT1B, GBP1, SRGAP1, GM2A, IRAK2, EID3, ENGASE, PRLR, SPRED3, AKR1B15, BMF, NCF2, PSAP, EMC10, NOL3, APOL1, IGFBP6, IDUA, MME, CFAP300, ITPKC, SPACA6, RABL2A,
RAB30, NPC2, JMJD7-PLA2G4B, SMPD1, RAET1G, TK2, UCN, TKT, PCDHGA6, IL4I1, LSM14B, DOK6, C8G, TMEM63B, ZMAT1, PCDHGA7, IGF2R, ALG9, RSRP1, TOLLIP, TMEM150A, PDE4B, TRIM16, COL4A6, KLRC4,
ULBP1, NGEF, PITPNM2, ATP6V0A1, DENND11, HBP1, PLAG1, FOXP4, STAT2, SLC6A16, TXNDC16, CEACAM7, GDPGP1, LGI4, GARIN1A, NPAS2, TNXA, ZNFX1, CASTOR2, LENG8, TMEM219, B4GALNT3, HOXC13, F8A1, PTK2B,
DYRK1B, CNR1, PCDHB10, ACCS, TMEM134, ATP6V0A4, DYNLL2, KIAA1217, RORB, NOS3, SLC26A7, NCOA3, MX2, SNX11, MYLK4, SELENOO, UNC80, KCNV1, DOT1L, SYPL2, ZNF486, USP40, INKA2, NAPA, ALKBH7,
RSPH3, WASL, RNFT1, ACBD5, CATSPER2, GSTM2, DKKL1, LRP1B, CNNM3, CERT1, OAS2, VWA7, ZBTB47, RFFL, ID2, LEKR1, DUSP2, PGM1, VWDE, FSCN1, EFHB, STOML1, IRF7, NAGLU, CECR2,
ERBB4, MAPRE3, ITGAM, VPS18, BRD10, CITED4, RGS4, LRRC37A2, DEPP1, PNPLA6, MKNK2, NCOA1, SLC26A11, KAZALD1, ABCC2, TMLHE, DMWD, PDGFA, GBP3, PLEKHH1, TMEM184A, P4HA3, CSTB, LHX1, DDR1,
N4BP2L1, B3GALT4, TADA2B, ITPR3, ZBTB41, BCL9L, GXYLT2, IQCN, MELTF, PSG6, SYNM, ADAM32, PI15, ARID5A, PLK3, DCBLD1, STARD3, XPA, PLEKHH2, PYM1, STOX2, GASK1B, ULBP2, SYT7, IL7R,
SMCR8, SYT1, NDST3, ALDH3B1, DKK1, ZFP2, SPACDR, VXN, ST3GAL3, CACFD1, VPS11, SLC2A14, SLC35C1, NPTXR, CLPTM1, LSMEM1, CERS4, POLR2J3, CSRNP3, PCDHGB6, EVI5L, APOBEC3H, NPTX1, LAMA3, JUP,
SUSD1, SLC1A3, THG1L, SMPDL3A, INA, DNAH1, MAPK13, SIDT2, KLHL4, PLD1, SLC2A3, PLA2G15, NR3C2, B3GNT5, MFAP2, ID3, TUBA4A, HEY1, TNFRSF10C, TNFSF4, GGACT, SEMA6B, TOM1L2, PRKG1, MYO15B,
PCDHGB8P, SYNJ1, CD163, COL4A3, PPP1R3C, NIPSNAP3B, ZNF469, ODAD1, TAPBP, ALOXE3, ZNF506, BCL3, FIBCD1, GLRB, ORAI3, VGLL4, TMEM167B, ZNF471, PIM3, SUMF1, AP5Z1, CYB5R3, APOBEC3B, IFITM1, ANK1,
CNTNAP4, SLC15A3, NAP1L5, PPARGC1B, ZFP36, ACAD10, BANK1, ZNF718, RFTN2, RTL8A, TOM1, HSD17B14, IQCE, SLC16A3, TP53INP1, LRRC7, DOK4, PIWIL4, LRRC37A3, LCA5L, B3GNT3, ARID3A, IL11RA, NIPSNAP3A, ZNF679,
PCDHA5, SLC22A17, P2RX6, ATG4D, TECPR1, OGG1, HS1BP3, SIRT6, HDAC7, DES, BCL2L11, GAL3ST4, LTBP3, RAB4B, HTRA3, KLHL28, EFCAB6, SQSTM1, NAGPA, RBL2, NLGN3, BAIAP3, MGAM2, PBLD, SLC2A13,
CEP72, PCDHGB1, AK9, ATOSB, MFGE8, EXOC3, VMAC, ZSWIM5, EFNA1, TRIOBP, RGS9, IFNL2, FN3K, NAALAD2, GDPD2, ST6GALNAC2, CDC25B, FTH1, MMP15, EDEM3, MAP1A, SERINC2, ACTN2, LRP1, ZBTB22,
CASTOR3P, ZBTB7B, RNF213, TRAPPC6A, APOL2, FBXO32, PFKFB2, ZNF708, TMEM144, HPS1, SERTAD1, CUL9, PARP9, PCDHGA4, ZFYVE26, ARHGDIA, VAMP1, PYHIN1, HDAC4, HRCT1, ISG20, MPZL3, HGSNAT, LIPH, NUDT19,
TMEM129, HMGCL, ATXN7L3, ALDH6A1, PC, COPG2, SMIM26, ZCCHC24, SPP1, THRA, STAT1, MDGA1, SLC25A27, ZNF790, AKT1S1, CTSS, BCAS3, S100A3, OASL, MOSPD1, JAK3, IL1RAP, LIF, NADSYN1, SEC14L5,
SMAD6, QRICH2, CEACAM6, PBX2, HNRNPU, GPC1, SEC14L2, UNC13D, IFNAR2, ELOVL7, TNXB, OGDH, CCDC71L, DDA1, LIX1L, GBP5, ST3GAL4, INPP1, SH3TC2, ARHGAP12, B2M, TH, LAMTOR1, BTBD19, HPCAL1,
ABCC6, FAM229A, SLC17A5, ZNF117, TRAPPC9, MGAM, ERMAP, IQCK, ERRFI1, TMEM53, GIPR, TYW3, CCDC149, MCEE, TMC6, TPK1, ZC3H6, PKP3, MISP, PLEKHH3, MED24, CROCC, WSB2, ARL14, F8,
UNC5B, ABCD1, ZNF716, GNAI2, MED16, AHCYL2, DBP, GRAMD1B, STK40, RHOB, SECTM1, IQSEC2, ZBED3, SFXN3, PHYH, RANBP3L, TLR2, LSR, WDR37, ANO8, SAMHD1, ZNF784, SQOR, ATG2A, KCNF1,
ZNF732, SRPX2, RORA, RARG, MSANTD1, LLGL2, CPEB3, CFAP70, MCOLN3, SS18L1, FOXK1, TMC8, GSTZ1, EIF4EBP2, IFI27L2, NEK10, STAT3, MAFG, BHLHE41, ULK1, PANK1, ALDH8A1, NOXA1, PAPPA2, CCDC154,
NQO1, FIZ1, ITIH6, SPRYD3, BMAL1, USP41P, GLIS2, CACNG6, DHDDS, RELN, COX16, PLCD3, NEB, ICA1, CTF1, SEC31B, DCAF5, RASD2, KLF12, PPP1R12B, NEU1, PLD3, KMT2D, DMTN, UBOX5,
ZFTRAF1, ARL6IP5, ARTN, CNOT12, ESRRA, PIP5K1C, TM4SF19, ACACB, ARRDC2, MT-ND6, NXNL2, PITPNM3, ZBTB34, TRIM50, APEH, PNPLA7, TTN, SERTAD3, ARHGEF4, SGF29, LAMTOR5, TNFRSF10B, IMPG2, DGKQ, ACOT11,
INSR, TMEM140, CAMK2D, GTF2IRD2, AHRR, NR6A1, APOBEC3F, ABCC3, HERC6, MUC15, EPC1, MYOF, BEND6, ZNF880, KATNAL1, ATG14, CIC, IFNL3, TGM1, MIDN, TFE3, ING4, ZNF628, TEX14, CLN3,
MT-ATP8, SULT1C2, ITPKA, VDR, KCNH8, TRIM16L, TMEM17, CYP4V2, SPATA24, PCMTD1, IFIT2, SIRT2, MR1, SH3YL1, KCNH7, CCDC69, CORO6, LIMK1, CARF, TAS2R10, ANKRD24, GPNMB, IDH3G, RUBCN, PSG4,
TNFRSF25, IFI27, PPP3CB, CCER2, ATP6V1F, KCTD21, ACADL, MUC19, STING1, DCDC2, MAFK, PGLS, CST3, ERF, HSD17B10, TNFRSF10D, ABCA2, CSAD, FICD, RBM19, LMBRD2, BTG2, PSMB10, CLVS1, ZBTB43,
DOCK3, TBC1D2, MYRFL, RAET1E, EHD2, RTL6, IQSEC3, ACAP3, DMPK, CRABP2, ERBB3, CLEC18B, ECE1, KCNJ14, GPD1, PRX, LRRIQ1, CBFA2T2, CATSPERG, AKR1B10, FLACC1, CCNE1, RGS14, VPS9D1, TESK2,
LTB4R, MSS51, FAM186B, VWA5A, RNF43, PSEN2, RRAGB, PITPNM1, EPHX1, ADSS1, UAP1L1, HSF1, ABR, TCN2, MSR1, RTL8C, PDE4D, NAALADL2, RRAGD, ARAP3, PLEKHM1, TBC1D17, SLC36A1, CSGALNACT1, GSTK1,
CD276, SLC4A11, AHNAK2, NMI, HIP1R, ZNF726, RIT1, KBTBD7, KLHDC3, GLT8D2, SLC23A3, ABCC10, CLCN7, ASPG, BBC3, SCAMP2, LYST, PHETA1, CHMP4C, ADAM28, CCDC85B, ANAPC2, RABEP2, PSG3, GPR146,
DUS1L, PSTK, GCNT3, ADAMTS20, PHYHIP, ABCC9, MICALL2, GRIN2B, RNPC3, CFAP410, BACE1, JUND, ORMDL3, LRP5, PSG7, PCED1B, SBSN, DNAH8, IRF1, CCDC117, TLR1, ARHGAP1, PAK4, DNAJC27, EPAS1,
RTL8B, RASGRP1, PTPRB, HDAC5, BTC, JHY, LGALS3, HTT, AMBRA1, ESRRG, ZBTB7A, APOBEC3G, SCN3A, LACC1, ZNF335, SEC16A, BAK1, ARVCF, TSPAN14, EME2, ASPSCR1, RBAK, TRNP1, MROH1, APBB3,
MVP, SLC25A45, PHLDB3, CTSK, CERK, ZNF597, PRDM11, FOXH1, ABHD8, CLEC18C, TMEM40, TAF6L, FOXP2, ECM1, TST, PCDHB11, ARHGEF6, SLC22A1, PDPR, OGFR, MGAT4C, SP100, EMC3, ZNF490, H6PD,
SLC25A20, ZNF90, MINK1, ANPEP, SELENOP, BDH2, CLEC18A, CYTH4, CPEB1, PSG1, HLCS, VPS8, CHGB, PLPPR4, CTSD, ENAM, IL17D, BIK, KCNH3, CALHM5, KCNJ3, CCDC159, COLGALT2, MAP2K7, TMEM143,
F8A2, SYNPO, PNMA3, LRRC75A, PLPPR2, PDE4C, GPR20, IQUB, TNRC6C, CBX6, FMO4, RNF103, GRK2, HKDC1, TMED4, C1S, ZNF780A, RAET1L, ZNF735, RYR2, GBA2, EPHA5, IL17RE, ACO2, PAQR6,
IFNL1, DCN, AMPD3, TNFAIP2, MNDA, GRIK2, NBEAL1, ABCA1, APOL3, HYPK, USF2, GRN, SLC25A39, AREG, YPEL3, MZF1, MC1R, ALS2CL, CYS1, SUPT5H, FBXW4, SATB1, TMEM222, MTLN, ALX1,
CYB561, FAM13C, KRT7, LMF1, RBM43, LHX4, GRIK5, FBXW9, SEZ6L2, SLC67A1, PLXND1, ABCA3, CORO7, CPQ, FAM228B, MTHFR, SOX6, TLE6, IFIT3, ASB2, BBS12, TBC1D8, TRMT9B, CTNND2, CCDC92,
LONRF2, SERPINB1, RASGRF2, LRRK2, TMEM132A, PCDHB12, WDR81, UNC93B1, CCDC88B, PROX1, ZFYVE1, FRS2, DSTYK, NEBL, TSC1, KCTD2, NIPAL2, LRRC37A, PLEKHO2, ATXN7L1, KBTBD8, OSGIN1, RIOK3, KLHL24, EHD3,
FAM234A, EZH1, RBKS, BEST1, KLHL35, DTX3, SLC49A4, CNNM2, PLEKHG5, PPP2R1A, LMBRD1, LRFN3, HCN2, LYRM9, MEIS3P1, EGLN3, MFSD11, CTSF, RASGEF1C, ACTR1B, GATD1, SEC24C, ADAP1, CDC42BPG, MPZ,
PGPEP1, IFIH1, APOL6, AVIL, SCARF1, ZNF524, HMOX1, MIGA2, CD22, AP3B2, HMCN1, RTL5, PSPN, ZBTB20, FOXO4, CNFN, NR1H4, TNFAIP3, PLSCR4, KLHL21, IFITM2, CSRNP1, POLR2J, SLCO2B1, POU6F1,
ADTRP, SSBP2, BLCAP, TRANK1, KIRREL1, GSN, COQ5, CCDC9B, PTPRH, XAF1, ZMAT3, HELZ2, PCDHB9, NSMF, PSG8, CUTA, ABCA5, THSD7A, BRICD5, IL18BP, SLC6A6, CPTP, EDIL3, PUS10, MAP2,
LAMB2, SLC22A4, MTMR11, LAMA1, HCST, DYNLRB1, TNRC18, REV3L, AGRN, TMEM127, PLA2G4C, CPS1, MX1, SRSF5, GNS, CLIP4, MYL4, LAT2, TAS1R3, LMLN, TCEANC, RTN1, TEP1, KHNYN, ZNF728,
GRAMD1A, RAB27B, PPL, CEACAM5, DENND2C, USF3, PSKH1, PPIP5K1, TCP11L2, ANKDD1A, FZD4, DHX58, SNX8, ABHD14B, ELAPOR1, MAML1, GOLGA7B, SHC2, PSG9, SSPN, TPRG1L, PCDHA11, CALCOCO1, ARRDC3, KLRC2,
PRKG2, CCDC121, SLC16A6, ANKRD12, ZNF219, MYLK3, MBD1, GPATCH3, NAB2, MLYCD, SPINT2, PPP2R5B, ADAM21, IRF9, LRRC8A, GSTM4, PLXNB2, PANX2, NEURL3, ADGRF1, SFXN5, COL4A5, C3, MNT, NRBP2,
BMP1, ARHGAP4, PLA2G4B, PDLIM7, XKR4, GNPTG, PKD1L2, SLC28A3, ADCY6, CEACAM1, GDF15, POLD4, PLXNA3, MEIS3P2, RNF123, LTB4R2, TXN2, CRTC1, NACC2, KRT80, SH2B1, KIAA1671, RABL2B, B3GAT3, BAZ2B,
LONRF3, SLC37A2, PCDH1, TFEC, TMEM8B, ZNF722, ZNF595, NUPR1, TNFRSF10A, GRAMD4, MEIS3, APOL4, RHOF
